formylglycine-generating oxidase activity
Sus scrofa, Gene Ontology annotations

Catalysis of the reaction: A [sulfatase]-L-cysteine + O2 + 2 a thiol = a [sulfatase]-3-oxo-L-alanine + hydrogen sulfide + a disulfide + H2O.

Identifier: GO:0120147
Parent terms: is a oxidoreductase activity, acting on a sulfur group of donors, oxygen as acceptor
Aspect: molecular function
Evidence codes: IBA biological aspect of ancestor; IEA electronic annotation

Genes annotated directly (1):
- SUMF1 (sulfatase modifying factor 1): enables, IEA; IBA
